# positive regulation of proteasomal ubiquitin-dependent protein catabolic process

Organism: Homo sapiens
Source: Harmonizome dataset GO Biological Process Annotations
Set type: biological process
Association: gene-biological process associations from curated gene annotations
Measurement: association by literature curation

Any process that activates or increases the frequency, rate or extent of the breakdown of a protein or peptide by hydrolysis of its peptide bonds, initiated by the covalent attachment of ubiquitin, and mediated by the proteasome. (Gene Ontology, GO_0032436)

Genes (55):
- AKT1 (AKT serine/threonine kinase 1)
- AURKA (aurora kinase A)
- AXIN1 (axin 1)
- BBS7 (Bardet-Biedl syndrome 7)
- CEBPA (CCAAT enhancer binding protein alpha)
- CLU (clusterin)
- COP1 (COP1 E3 ubiquitin ligase)
- CSNK1D (casein kinase 1 delta)
- CUL3 (cullin 3)
- DAB2 (DAB adaptor protein 2)
- DLGAP5 (DLG associated protein 5)
- DTHD1 (death domain containing 1)
- DVL1 (dishevelled segment polarity protein 1)
- ESPL1 (extra spindle pole bodies like 1, separase)
- FBXO22 (F-box protein 22)
- GCLC (glutamate-cysteine ligase catalytic subunit)
- GSK3B (glycogen synthase kinase 3 beta)
- HERPUD1 (homocysteine inducible ER protein with ubiquitin like domain 1)
- HSPBP1 (HSPA (Hsp70) binding protein 1)
- IL33 (interleukin 33)
- KEAP1 (kelch like ECH associated protein 1)
- LRRK2 (leucine rich repeat kinase 2)
- MDM2 (MDM2 proto-oncogene)
- NKD2 (NKD inhibitor of Wnt signaling pathway 2)
- NSMCE2 (NSE2 SUMO ligase component of SMC5/6 complex)
- NUB1 (negative regulator of ubiquitin like proteins 1)
- PIAS1 (protein inhibitor of activated STAT 1)
- PLK1 (polo like kinase 1)
- PLK2 (polo like kinase 2)
- PLK3 (polo like kinase 3)
- PRICKLE1 (prickle planar cell polarity protein 1)
- PRKN (parkin RBR E3 ubiquitin protein ligase)
- PSEN1 (presenilin 1)
- PSMD10 (proteasome 26S subunit, non-ATPase 10)
- PTEN (phosphatase and tensin homolog)
- RACK1 (receptor for activated C kinase 1)
- RB1 (RB transcriptional corepressor 1)
- RCHY1 (ring finger and CHY zinc finger domain containing 1)
- RNF180 (ring finger protein 180)
- SIRT2 (sirtuin 2)
- SMAD7 (SMAD family member 7)
- SMC5 (structural maintenance of chromosomes 5)
- SOCS4 (suppressor of cytokine signaling 4)
- SOCS5 (suppressor of cytokine signaling 5)
- STUB1 (STIP1 homology and U-box containing protein 1)
- SUMO1 (small ubiquitin like modifier 1)
- SUMO2 (small ubiquitin like modifier 2)
- TAF1 (TATA-box binding protein associated factor 1)
- TRIB1 (tribbles pseudokinase 1)
- TRIB2 (tribbles pseudokinase 2)
- TRIB3 (tribbles pseudokinase 3)
- UBE2V2 (ubiquitin conjugating enzyme E2 V2)
- USP5 (ubiquitin specific peptidase 5)
- VCP (valosin containing protein)
- ZFAND2A (zinc finger AN1-type containing 2A)

Link: http://amigo.geneontology.org/amigo/term/GO:0032436
